# 8-oxo-7,8-dihydroguanine DNA N-glycosylase activity

Organism: Candida dubliniensis CD36
Source: Gene Ontology annotations
Aspect: molecular function
Evidence codes: IEA electronic annotation

Catalysis of the removal of 8-oxo-7,8-dihydroguanine bases by cleaving the N-C1' glycosidic bond between the oxidized purine and the deoxyribose sugar.

Genes annotated directly (1):
- NTG1 (bifunctional N-glycosylase/AP lyase): enables, IEA

Identifier: GO:0034039
Synonyms: 8-oxoG DNA N-glycosylase activity
Parent terms: is a oxidized purine nucleobase lesion DNA N-glycosylase activity
